697
Homo sapiens, Harmonizome dataset CCLE Cell Line Gene Mutation Profiles

Human B cell precursor leukemia; established from the bone marrow of a 12-year-old boy with acute lymphoblastic leukemia (cALL) at relapse in 1979. (BRENDA Tissue and Enzyme Source Ontology, BTO_0001969)

Set type: cell line
Association: gene-cell line associations by mutation of gene in cell line
Measurement: gene mutation by hybrid capture sequencing

Genes (69):
AAK1, ADAM17, ADAM28, ADGRG4, AKAP9, ALPK1, ALPK2, ATP8B1, BCL11A, BCR, BIRC5, CACNB2, CCR5, CHD1, CLTCL1, CRKL, CSMD3, CTBP2, CYP17A1, EP300, EPHA3, EWSR1, FLI1, FN1, GLYATL2,
GRIA3, GUCY2C, HNF1A, ILK, ITGA5, ITGB8, ITPR2, KLK7, MAP3K1, MAP3K14, MAPK14, MAPKAPK3, NCAM1, NCOA3, NEK10, NEK3, NFIA, NOTCH3, NPM1, NPR1, NR1H2, NRAS, OBSCN, PAX3, PAX5,
PDIK1L, PGR, PIK3C2G, PRKCA, PRKCE, PRKD2, PRKDC, RECQL4, RPS6KA2, RPS6KA5, RPS6KL1, TGFB1, TRRAP, TSSK3, TTBK1, TTN, UBE3B, UNC79, VEGFC
